Disease: Polycystic Kidney, Autosomal Recessive
Species: Homo sapiens
Database: Comparative Toxicogenomics Database
Identifier: MESH:D017044

Marker or mechanism genes (9):
- AQP1 (aquaporin 1 (Colton blood group)): PMID 18988797
- CFTR (CF transmembrane conductance regulator): PMID 18988797
- DZIP1L (DAZ interacting zinc finger protein 1 like): PMID 28530676
- EGFR (epidermal growth factor receptor): PMID 9486961
- IFT88 (intraflagellar transport 88): PMID 8191288, 8608416
- NPHP3 (nephrocystin 3): PMID 12089381
- PKHD1 (PKHD1 ciliary IPT domain containing fibrocystin/polyductin): PMID 16133180, 18988797, 19524688, 21685914
- SLC4A2 (solute carrier family 4 member 2): PMID 18988797
- SRC (SRC proto-oncogene, non-receptor tyrosine kinase): PMID 18385429
